Organism: Homo sapiens
Source: Harmonizome dataset TargetScan Predicted Conserved microRNA Targets
Set type: microRNA
Association: target gene-microRNA associations predicted using conserved miRNA seed sequences
Measurement: association by computational motif search

Genes (430):
PRCC, MED4, PLEKHA5, ELMOD1, POLQ, SLC25A3, TLDC2, NDFIP1, SKIDA1, DNAJB14, DNAJC27, SPRY1, AKR1D1, JARID2, CTDSPL2, NIPBL, SRPRB, ASAP1, STRN3, RTL3, AFF4, CD109, HMG20A, CASP3, ATAD2B,
GRM8, TCP11L1, CAMTA1, SBNO1, CAPZA1, ATOSA, PCYT1A, INPP5F, AFF3, GAS7, ARHGEF9, NT5C1B, LHX1, DDA1, NR3C2, IL2RG, TTBK2, NRAS, YTHDF1, CASD1, SAP30L, SUPT16H, PPP4R3A, PLS3, ANKRD17,
DDX17, ATXN3, PTGER2, NR2C2, PFKFB2, NMB, GSPT1, MTA1, SNRNP70, ARPP19, FRS3, ELAVL2, MTOR, RUNX1T1, ZNF106, PPP1CC, PAPPA, ZC3H7A, TBX18, PDE4B, ARX, FGF13, BACH2, PCGF5, SEPHS1,
MCMBP, BCOR, TRAF6, CLDN11, UBE2B, SYT1, PRUNE2, HYCC2, TBC1D30, C3orf38, HNRNPDL, PTPRB, CHD2, WNK1, SRI, BMF, MAP3K2, ABAT, KANSL1, LRRC4, ANKS1B, PNPLA3, UHMK1, ZNF706, INPP5A,
KCNJ10, ITGB5, HDDC2, SH2B3, SP3, DLX3, RPA4, NABP1, ELK4, TXNRD1, DMBT1, FBXL16, CYRIB, PRKD1, FLRT2, TEX261, ZNF606, NOLC1, ILRUN, SYT14, TBC1D22A, NFYA, TOMM70, NOX4, NRG2,
SNX1, IGSF3, RORA, RAD54B, MEIS2, TSN, DTX1, PDGFRA, VSTM2B, FAM120A, PDK3, FCHSD2, PAPOLG, SPATS2L, PAIP2B, ZNF148, SRSF10, SLC4A4, SOX6, ANKRD50, SUB1, ZCCHC14, TMEM245, VAT1L, SNAP25,
DNAJA4, RPS6KA3, LDAF1, SFMBT1, SORCS3, SNAP91, GSE1, SPATA13, SEPTIN9, DLX6, NUFIP2, PPP2R2C, LDB2, KDM7A, FRK, ZIC2, SORBS1, PIPOX, CS, ADAMTS18, SMARCD1, MEF2D, ABCA13, MGME1, WIPI2,
ACACA, HNRNPUL2, CHD7, SP8, SLC18A2, CPEB4, MGAT4A, RRM2B, VAMP7, SRSF7, ARB2A, HK1, NXN, XRN1, RAPGEF2, IPO5, LDLRAD4, PCLAF, KLHL13, EIF2S2, AK4, TBC1D13, PICALM, CALU, EDEM3,
CHFR, PPM1E, THAP2, SLC2A4RG, YTHDF2, TUBB, THRA, HNRNPA1, UBE3C, USP47, PAIP1, FOXP1, SCGB2A2, ARHGAP35, CPNE4, ANKRD13C, CPEB2, MAK, TMEM65, TCF24, FGD4, SSR3, MAGED1, BCLAF1, CITED2,
SPTY2D1, TXNDC15, CHMP4B, SLC25A12, P3H4, SRSF1, LPCAT2, ZNF831, TOR1AIP2, MBD2, PGRMC2, ZC3H12A, NFIB, CIT, KIF3C, MAFB, BTBD3, MAGOHB, SPCS2, C2CD5, CDK6, BCLAF3, SLC8A2, HSBP1, SMARCAD1,
ZNF654, MARCHF5, RIC3, RPRD1B, IREB2, RNF139, PPP3R1, QTRT2, HMGA2, SLC12A5, ZNF609, CRIM1, ARGLU1, PSMA5, FAR1, ANKRD44, CSNK2A2, MFSD6, ARL4A, BTG2, UBE2QL1, PABIR1, CORO1C, PLCXD3, CISD1,
SH2D4B, WAC, CUL4B, PPT1, CBX4, GPBP1, HMGB2, ASH1L, GJC1, KAT6A, MORF4L2, INSC, ARL4C, CXCL2, THRB, KRAS, ELAVL4, NAA50, KIAA0408, TMEM164, TMEM185B, PIGA, TMEM239, NRCAM, ARMC8,
USP7, MLLT6, ACSL3, SSR1, ZMAT3, ENPP6, UBE2D3, NSUN4, TLL2, MSL2, ZFTA, MYH10, TIMP2, SOX4, PDE4D, KCNIP4, CLIP2, CPLX1, HS2ST1, MATCAP1, HDAC4, GRB10, XIAP, UBE2O, DHDDS,
STAM2, ZC3H12C, NAA60, LRATD2, ZNF652, BLOC1S5, BEND3, NSD2, CUL3, HTR7, PCDHA9, PCDHA5, PCDHA3, PCDHA8, PCDHA1, PCDHA4, PCDHA7, PCDHA10, PCDHAC1, PCDHA11, PCDHAC2, PCDHA12, PCDHA13, OCIAD1, FBXL17,
PCDHA2, PCDHA6, QKI, NFIA, KPNA4, NCS1, CACNA1C, CALM2, SHANK2, GID8, MPRIP, CREBRF, KLF6, METTL8, NCBP3, CMTM4, CREBZF, KLHL15, APPBP2, CCNT2, ZNF516, PRKAA2, HLCS, DDX3X, MAZ,
RNF44, HOOK1, PRPSAP1, ZNF655, ONECUT2, TOMM34, TRPM7, KDM2A, LPGAT1, TPRG1, DGKB, ENOX2, PLCL1, DUSP16, PCGF2, KCMF1, BTG1, PRTG, TOMM20, STON1, UNC80, EIF1AX, ARHGAP26, PGR, TTC9,
RIMS2, SIRPA, STRN, ATXN1, PAK2, ZNF398, TENM1, ENAH, CAMK2A, ADAM12, PLXNA1, FOXN3, BCL11B, TENT4B, LARP4B, CNOT6L, UBN2, AGFG1, APBB2, MEF2C, CAMK2D, RBM14, IGF2BP1, PLXDC1, ENTPD1,
CAPRIN1, KIF1C, CALN1, RRP15, ARHGAP5

Gene list: hsa-miR-421
microRNA 421. microRNAs (miRNAs) are short (20-24 nt) non-coding RNAs that are involved in post-transcriptional regulation of gene expression in multicellular organisms by affecting both the stability and translation of mRNAs. miRNAs are transcribed by RNA polymerase II as part of capped and polyadenylated primary transcripts (pri-miRNAs) that can be either protein-coding or non-coding. The primary transcript is cleaved by the Drosha ribonuclease III enzyme to produce an approximately 70-nt stem-loop precursor miRNA (pre-miRNA), which is further cleaved by the cytoplasmic Dicer ribonuclease to generate the mature miRNA and antisense miRNA star (miRNA*) products. The mature miRNA is incorporated into a RNA-induced silencing complex (RISC), which recognizes target mRNAs through imperfect base pairing with the miRNA and most commonly results in translational inhibition or destabilization of the target mRNA. The RefSeq represents the predicted microRNA stem-loop. [provided by RefSeq, Sep 2009] (NCBI Entrez Gene Database, 693122)
Link: http://www.targetscan.org/cgi-bin/targetscan/vert_70/targetscan.cgi?mirg=hsa-miR-421
